histone methyltransferase complex
Bos taurus, Gene Ontology annotations

A multimeric complex that is able to catalyze the addition of methyl groups to histone proteins.

Identifier: GO:0035097
Parent terms: is a methyltransferase complex; is a nuclear protein-containing complex; part of nucleoplasm
Child terms with annotated genes: ESC/E(Z) complex (13); MLL1/2 complex (25); MLL3/4 complex (8); Set1C/COMPASS complex (11)
Aspect: cellular component
Evidence codes: IBA biological aspect of ancestor; IEA electronic annotation; ISS sequence or structural similarity

Genes annotated directly (7):
- KMT2B (lysine methyltransferase 2B): part of, IEA; IBA
- ZNF335 (zinc finger protein 335): colocalizes with, IEA
- WDR5 (WD repeat domain 5): part of, ISS
- HCFC2 (host cell factor C2): part of, IBA
- KMT2A (lysine methyltransferase 2A): part of, IEA; IBA
- DPY30 (dpy-30 histone methyltransferase complex regulatory subunit): part of, ISS; IEA
- HCFC1 (host cell factor C1): part of, IBA

Genes annotated directly: part of, IEA (10):
- ASH2L (ASH2 like, histone lysine methyltransferase complex subunit)
- CXXC1 (CXXC finger protein 1)
- KDM1A (lysine demethylase 1A)
- KDM6A (lysine demethylase 6A)
- KMT2C (lysine methyltransferase 2C)
- KMT2D (lysine methyltransferase 2D)
- PRMT5 (protein arginine methyltransferase 5)
- RBBP5 (RB binding protein 5, histone lysine methyltransferase complex subunit)
- RCOR1 (REST corepressor 1)
- SETD1A (SET domain containing 1A, histone lysine methyltransferase)

Further genes annotated to more specific terms (38):
- AEBP2 (AE binding protein 2)
- BACC1 (BPTF associated chromatin complex component 1)
- BOD1L1 (biorientation of chromosomes in cell division 1 like 1)
- CHD8 (chromodomain helicase DNA binding protein 8)
- DNMT3L (DNA methyltransferase 3 like)
- DYDC1 (DPY30 domain containing 1)
- DYDC2 (DPY30 domain containing 2)
- E2F6 (E2F transcription factor 6)
- EED (embryonic ectoderm development)
- EPOP (elongin BC and polycomb repressive complex 2 associated protein)
- EZH1 (enhancer of zeste 1 polycomb repressive complex 2 subunit)
- EZH2 (enhancer of zeste 2 polycomb repressive complex 2 subunit)
- HDAC2 (histone deacetylase 2)
- INO80C (INO80 complex subunit C)
- KAT8 (lysine acetyltransferase 8)
- KDM6B (lysine demethylase 6B)
- LAS1L (LAS1 like ribosome biogenesis factor)
- MCRS1 (microspherule protein 1)
- MEN1 (menin 1)
- MGA (MAX dimerization protein MGA)
- PAGR1 (PAXIP1 associated glutamate rich protein 1)
- PAXIP1 (PAX interacting protein 1)
- PHF1 (PHD finger protein 1)
- PHF19 (PHD finger protein 19)
- PHF20 (PHD finger protein 20)
- PRPF31 (pre-mRNA processing factor 31)
- RBBP4 (RB binding protein 4, chromatin remodeling factor)
- RBBP7 (RB binding protein 7, chromatin remodeling factor)
- RNF2 (ring finger protein 2)
- RUVBL1 (RuvB like AAA ATPase 1)
- RUVBL2 (RuvB like AAA ATPase 2)
- SETD1B (SET domain containing 1B, histone lysine methyltransferase)
- SIRT1 (sirtuin 1)
- SUZ12 (SUZ12 polycomb repressive complex 2 subunit)
- TAF4 (TATA-box binding protein associated factor 4)
- TAF6 (TATA-box binding protein associated factor 6)
- TAF7 (TATA-box binding protein associated factor 7)
- TAF9 (TATA-box binding protein associated factor 9)
